Organism: Rattus norvegicus
Source: Gene Ontology annotations
Aspect: biological process
Evidence codes: IEA electronic annotation; ISO sequence orthology

Genes annotated directly (2):
- Nemp1 (nuclear envelope integral membrane protein 1): involved in, IEA; ISO
- Plek2 (pleckstrin 2): involved in, IEA; ISO

Genes annotated directly: acts upstream of or within, ISO (4):
Diaph3, Hdac6, Rac1, Rac2

GO term: erythrocyte enucleation
The process in which nucleated precursor cells lose their nucleus during erythrocyte maturation.
Identifier: GO:0043131
Parent terms: is a enucleation; part of enucleate erythrocyte maturation
